Gene set: KG1 HAEMATOPOIETIC AND LYMPHOID TISSUE
Species: Homo sapiens
Database: Enrichr library Cancer Cell Line Encyclopedia
Set type: genes highly expressed in a cancer cell line relative to other lines
Resource: https://portals.broadinstitute.org/ccle/home

Genes (228):
C11orf21, SLC8A3, CTSW, TNFSF13B, WDFY4, ITM2A, IPO11, LOC100505797, CYP1B1-AS1, CD226, LOC100507392, CTTNBP2, GPR31, LOC100271722, CD300LF, LGALS12, ZNF718, LOC100329135, NKG7, FCGR3B, XIRP2, ADGRG3, AIF1, LATS1, TSPAN32,
JAML, ZNF792, PGK2, SLC39A3, HSH2D, CD34, ERVFRD-1, SAMD3, ZNF257, IGSF10, TMEM71, SNX20, LOC100506606, LCT, KLF3-AS1, ADGRG5, CPSF1, PTPRCAP, ANGPT2, PRAM1, LOC100505877, GUSBP5, LOC144571, SPAG6, S100Z,
DSCC1, OSM, ADAM28, CYSLTR1, GBGT1, CALN1, ARMH1, IL3RA, RGL4, COL24A1, TFEC, RAB27B, CCR9, PLCB2, RERGL, CRISP3, SIPA1, PLCH1, MATK, RAB37, TBC1D10C, IL16, DYNLT5, CALCRL, GPR34,
LSP1, RHAG, INKA1, ITPK1-AS1, C12orf42, CRMA, STAB1, DENND3, HEMGN, FAM124B, CPA3, RASGRP2, C1orf162, NSMAF, ARRB1, WNT8A, BANK1, LTC4S, LYL1, SCML4, KLRG1, ERG, HPGDS, LILRA5, ITGAM,
SIGLEC10, TMC8, RSAD2, PECAM1, KIAA0087, CHRDL1, ITGAL, KLRB1, HOXA6, ULK4, ZNF835, TMEM217, APOBR, NKAIN2, CD300A, SOSTDC1, DPEP2, LOC100506585, LINC00323, IRAK3, IL18RAP, VSTM1, NSD3, ATP8B4, SPATC1,
SPINK2, TMEM163, GFI1B, TIE1, DNAAF3, CYP7B1, STAP1, LILRA2, IL18BP, MYO1G, GIMAP8, TRPC2, GCSAML, CD96, SIGLEC17P, LST1, SMIM24, CALHM6, HTR1F, GIMAP7, GPR174, ZNF418, SH2D3C, ITGA2B, VWF,
CD93, NETO1, LILRB2, LOC439949, TNFSF8, GIMAP6, TNFSF4, MYO1F, ITGAX, ASB2, MDGA2, LILRA1, ZBTB16, CYTH4, LOC100506289, SLA2, FAM30A, ZNF132, LRRC70, MMRN1, LOC100505976, HBD, ADGRE2, NRXN2, CDH9,
EMCN, PADI4, KCNAB2, FTCDNL1, ARHGAP22, PPM1F, GAB3, ZNF135, CD52, TRAV22, HGF, RNF217-AS1, CCR3, LOC100505657, SAMSN1, HOPX, TESPA1, CRISP1, CRYGD, CD244, PROK2, GPR21, APOL4, ARHGAP25, GIMAP1,
MLC1, LCP2, DNMT3B, CHRM3, NLRC3, PARVG, TNFSF14, TAGAP, GAPT, ZNF560, SLA, ANGPT1, P2RY14, DENND6B, ANKRD26P3, CD69, CCR5, HLX, CD33, SLC2A5, LOC654780, SIGLEC6, CPXM1, CLDN10, FCER1A,
GLYATL2, PRR5L, PLPBP
